Organism: Homo sapiens
Source: Blood transcription modules (Li and others, 2014)

Genes (14):
- ANTXR1 (ANTXR cell adhesion molecule 1)
- CHL1 (cell adhesion molecule L1 like)
- CXCL12 (C-X-C motif chemokine ligand 12)
- FRZB (frizzled related protein)
- KITLG (KIT ligand)
- LAMC1 (laminin subunit gamma 1)
- LOXL2 (lysyl oxidase like 2)
- MAP1B (microtubule associated protein 1B)
- NRP1 (neuropilin 1)
- PDZRN3 (PDZ domain containing ring finger 3)
- PMP22 (peripheral myelin protein 22)
- SFRP4 (secreted frizzled related protein 4)
- SOX4 (SRY-box transcription factor 4)
- YAP1 (Yes1 associated transcriptional regulator)

Module: Wnt signaling pathway (M206)
